GO term: zinc ion sequestering activity
Species: Sus scrofa
Database: Gene Ontology annotations
Description: Binding to a zinc ion to prevent it from interacting with other partners or to inhibit its localization to the area of the cell or complex where it is active.
Identifier: GO:0140486
Parent terms: is a metal ion sequestering activity
Aspect: molecular function
Evidence codes: IEA electronic annotation

Genes annotated directly (1):
- SLC39A4 (solute carrier family 39 member 4): enables, IEA
